Gene set: MP:0001515 abnormal grip strength
Species: Mus musculus
Database: Enrichr library MGI Mammalian Phenotype 2017
Set type: genes associated with a phenotype

Genes (10):
- Vegfa (vascular endothelial growth factor A)
- Scn4a (sodium channel, voltage-gated, type IV, alpha)
- Dmd (dystrophin, muscular dystrophy)
- Zmpste24 (zinc metallopeptidase, STE24)
- Enpp1 (ectonucleotide pyrophosphatase/phosphodiesterase 1)
- Dnajc5 (DnaJ heat shock protein family (Hsp40) member C5)
- Ighmbp2 (immunoglobulin mu DNA binding protein 2)
- Dync1h1 (dynein cytoplasmic 1 heavy chain 1)
- H3f3a (H3.3 histone A)
- En2 (engrailed 2)
